Organism: Homo sapiens
Source: DGIdb

Targets (9):
- NFE2L2 (NFE2 like bZIP transcription factor 2): DTC
- GMNN (geminin DNA replication inhibitor): DTC
- SENP8 (SUMO peptidase family member, NEDD8 specific): DTC
- CASP3 (caspase 3): DTC
- IDH1 (isocitrate dehydrogenase (NADP(+)) 1): DTC
- SENP7 (SUMO specific peptidase 7): DTC
- APAF1 (apoptotic peptidase activating factor 1): DTC
- HTT (huntingtin): DTC
- SENP6 (SUMO specific peptidase 6): DTC

Compound: GNF-PF-1702
